TRAF-mediated signal transduction (GO:0038008)
Mus musculus, miEAA, GO Annotations indirect mature

microRNAs (14):
mmu-miR-3059-5p, mmu-miR-466o-3p, mmu-miR-466f-3p, mmu-miR-322-5p, mmu-miR-3082-5p, mmu-miR-466m-3p, mmu-miR-497a-5p, mmu-miR-16-5p, mmu-miR-712-5p, mmu-miR-503-5p, mmu-miR-1907, mmu-miR-15b-5p, mmu-miR-15a-5p, mmu-miR-195a-5p
